Organism: Caenorhabditis elegans
Source: Alliance of Genome Resources curated wild-type expression

Genes expressed here (8):
- tcl-2 (T-cell defective protein 2): (Nematoda Life Stage, in situ reporter) PMID:12679102
- let-19 (Mediator of RNA polymerase II transcription subunit 13): (Nematoda Life Stage, in situ reporter) PMID:15790964
- tlp-1 (Zinc finger protein tlp-1): (Nematoda Life Stage, in situ reporter) PMID:11880358
- ceh-20 (Homeobox protein ceh-20): (Nematoda Life Stage, in situ reporter) PMID:16824957
- mom-2 (Protein mom-2): (Nematoda Life Stage, in situ reporter) PMID:19154732
- dpy-22 (Mediator of RNA polymerase II transcription subunit 12): (Nematoda Life Stage, in situ reporter) PMID:15790964
- psa-3 (Transcriptional coregulator psa-3): (Nematoda Life Stage, in situ reporter) PMID:16824957
- lin-17 (Frizzled-4): (Nematoda Life Stage, in situ reporter) PMID:16631156

Structure: TR.p
cell, which is the posterior descendent of TR.
Identifier: WBbt:0006997
Parent terms: is a post-embryonic cell
